Organism: Nakaseomyces glabratus CBS 138
Source: Gene Ontology annotations
Aspect: biological process
Evidence codes: IEA electronic annotation

Genes annotated directly (1):
- RSP5 (NEDD4 family E3 ubiquitin-protein ligase): acts upstream of or within, IEA

GO term: negative regulation of Golgi to plasma membrane protein transport
Any process that stops, prevents, or reduces the frequency, rate or extent of the transport of proteins from the Golgi to the plasma membrane.
Identifier: GO:0042997
Synonyms: down regulation of Golgi to plasma membrane protein transport; down-regulation of Golgi to plasma membrane protein transport; downregulation of Golgi to plasma membrane protein transport
Parent terms: is a regulation of Golgi to plasma membrane protein transport; is a negative regulation of protein transport; is a negative regulation of protein localization to plasma membrane
Regulates: negatively regulates Golgi to plasma membrane protein transport
